PPP1CA
Homo sapiens, Enrichr library huMAP

Set type: proteins that physically interact with the named protein or belong to its complex
Resource: http://proteincomplexes.org/

Genes (14):
- ADISSP (adipose secreted signaling protein)
- CSRNP1 (cysteine and serine rich nuclear protein 1)
- CSRNP2 (cysteine and serine rich nuclear protein 2)
- DEMA1 (DPM1 ER membrane anchor 1)
- KIFBP (kinesin family binding protein)
- PHACTR4 (phosphatase and actin regulator 4)
- PPP1CB (protein phosphatase 1 catalytic subunit beta)
- PPP1CC (protein phosphatase 1 catalytic subunit gamma)
- PPP1R11 (protein phosphatase 1 regulatory inhibitor subunit 11)
- PPP1R37 (protein phosphatase 1 regulatory subunit 37)
- PPP1R3D (protein phosphatase 1 regulatory subunit 3D)
- TANC2 (tetratricopeptide repeat, ankyrin repeat and coiled-coil containing 2)
- YLPM1 (YLP motif containing 1)
- ZFYVE16 (zinc finger FYVE-type containing 16)
